regulation of protein polymerization (GO:0032271)
Caenorhabditis elegans, WormEnrichr library GO Biological Process AutoRIF Predicted zscore

Set type: genes predicted for the term from their co-expression with genes already linked to it

Genes (200):
aipr-1, alkb-7, ani-1, apc-17, ari-1.4, athp-1, atx-3, B0432.8, baz-2, blos-7, brc-1, C06A5.3, C06A5.8, C14C11.7, C16C10.1, C16C8.12, C32D5.10, C33A11.2, C34H4.5, C37A5.7, C50B6.3, C50F2.2, cash-1, ccz-1, ced-2,
ced-4, ceh-58, cfim-1, chin-1, chk-1, chl-1, cit-1.1, clk-2, cnt-2, com-1, csk-1, csn-5, cyb-2.1, cyk-4, daf-18, dna-2, dog-1, dscc-1, dyf-17, egg-4, ehs-1, eipr-1, ekl-4, emb-30, ent-5,
eri-3, F12A10.8, F19B10.5, F23D12.2, F31A3.5, F31B9.3, F32D1.7, F36D4.5, F38B7.3, F58B3.6, fbxa-153, fsn-1, gcc-2, gex-5, glp-1, gyg-2, H14E04.2, H25P19.1, hmg-12, hmg-20, hmp-1, hmp-2, hrpa-1, hsf-1, hxk-1,
icp-1, ing-3, inx-22, JC8.4, jmjd-2, K09E3.7, lat-1, let-526, let-711, lsy-22, M01B12.4, M01E11.1, M02B7.2, mage-1, mbk-2, mdt-28, meg-2, mel-11, memi-1, memi-3, mes-4, mex-5, mip-2, mtm-9, mxl-2,
nfya-2, nfyb-1, nhr-20, nhr-274, nmat-2, nono-1, nos-1, nse-1, ntl-9, num-1, nyn-2, oma-2, ooc-3, oops-1, par-3, pbrm-1, phf-14, picc-1, pid-3, pie-1, pig-1, plp-1, pos-1, pph-4.2, pqn-59,
psf-3, puf-5, puf-6, R02F2.4, rig-4, rin-1, rnp-1, rog-1, sam-4, sao-1, scc-1, scc-3, sel-11, set-14, set-16, smg-8, snpc-1.2, snrp-200, spd-1, spk-1, spn-4, such-1, sup-17, supr-1, sur-2,
T20F5.6, T27F6.7, taf-2, tag-266, tam-1, tbc-20, tdpt-1, tol-1, top-3A, tres-1, trpp-1, tsen-54, ubxn-1, ubxn-4, unc-101, unc-59, unc-71, unc-84, vab-1, W03C9.5, W05F2.3, W09G3.6, wdr-20, wee-1.3, Y14H12B.1,
Y37E11AM.2, Y39G8B.2, Y45G5AM.9, Y47D3A.20, Y48G1C.12, Y49F6C.8, Y4C6B.1, Y50D4A.4, Y50D4C.6, Y53F4B.9, Y54F10AM.11, Y54G11A.9, Y57G11C.33, Y65B4BL.3, Y66D12A.6, Y66D12A.7, Y69H2.7, zhp-4, zipt-11, ZK484.3, ZK616.5, ZK809.5, znf-236, ztf-8, zyg-11
